Organism: Homo sapiens
Source: Enrichr library Virus-Host PPI P-HIPSTer 2020
Set type: human proteins that interact, or are predicted to interact, with a virus or viral protein
Resource: http://phipster.org/

Genes (19):
APP, ATM, BAG3, BRCA1, CTNNB1, GRB2, MDM2, SFN, SRC, STAT1, STAT3, UBC, UBD, YWHAB, YWHAE, YWHAG, YWHAH, YWHAQ, YWHAZ

Set: Human adenovirus 1 pVI
